Organism: Rattus norvegicus
Source: Gene Ontology annotations
Aspect: molecular function
Evidence codes: IBA biological aspect of ancestor; IDA direct assay; IEA electronic annotation; ISO sequence orthology; ISS sequence or structural similarity

Genes annotated directly (2):
- Tk1: enables, IEA; ISS; ISO
- Tk2: enables, IDA PMID:21444706; IEA; IBA; ISO

GO term: thymidine kinase activity
Catalysis of the reaction: ATP + thymidine = ADP + thymidine 5'-phosphate.
Identifier: GO:0004797
Parent terms: is a deoxynucleoside kinase activity
